# testicular cancer cell

Organism: Homo sapiens
Source: Harmonizome dataset TISSUES Curated Tissue Protein Expression Evidence Scores
Set type: tissue
Association: protein-tissue associations by integrating evidence from manual literature curation
Measurement: association by literature curation

Cancer that forms in tissues of the testis. Testicular cancer usually occurs in young or middle-aged men. Two main types of testicular cancer are seminomas (cancers that grow slowly and are sensitive to radiation therapy) and nonseminomas (different cell types that grow more quickly than seminomas). (BRENDA Tissue and Enzyme Source Ontology, BTO_0000279)

Genes (590):
FBXO11, TRPC6, PBRM1, TMEM38B, DHX32, FLRT3, COPG1, FRMPD2, MSRB3, IQGAP2, INTS3, GEMIN5, MIMS2, TSPAN12, DEPDC1, RFWD3, FIZ1, ARL14EP, ZC4H2, FOCAD, ZNF658, CEP72, ZFP64, UIMC1, GSPT2,
OLFML3, LAS1L, CDK5RAP2, RPAP1, TCTN2, AEBP2, SLC38A1, SLC2A6, ZNF843, SLC35B4, SLC7A3, P3H1, NRXN3, BABAM2, NECAP1, COA7, MASP1, AQP11, SFXN1, CD46, ST8SIA1, WDR48, SNAPC2, NDRG3, MPP4,
ADNP2, TERF2IP, COLGALT1, PBX3, PRKCI, ARHGEF40, CEP70, CEP85, SLC30A5, FANCL, KDM4D, ACOT13, CTTNBP2NL, TRAPPC9, ATF7IP, HSPA9, ZNF689, RCL1, PELI1, DHX30, VPS36, NT5DC2, ADPGK, AGAP1, GZF1,
CNNM2, SSU72, SHISA5, CACFD1, SLC27A3, PACC1, FERMT1, PREX2, ZNF669, ZZEF1, PNPT1, RMDN3, ZNF84, LMBR1L, MRPS35, THOC6, INTS10, NFASC, BRD9, STON1, LRSAM1, MGA, APOBEC3G, TINF2, TMLHE,
ZDHHC7, RNF43, RASL10B, TIGD1, TMEM215, ZCCHC4, APPL2, ZKSCAN7, DNAJC10, MAP7D1, ISYNA1, CTDSPL2, LMAN2L, PHF8, CCAR1, MRPS30, CEP76, TMX4, CUL4B, EMD, HEATR5B, RBM26, PUS7L, RNF207, GPR161,
RBM15, ELAC2, CD302, ZWILCH, TWSG1, ZNF554, CPEB1, VIRMA, TENT5A, MYO1C, VWDE, LEFTY2, CHST14, FGFR1, DCLRE1B, SH2B1, KLHL12, VPS35, PLPP7, ZNF778, CCDC9B, TCTN3, ZNF560, TFCP2, PLA2G15,
ZSCAN10, MBOAT2, FAM174B, EPC2, PLEKHA5, TCF4, NIBAN1, DONSON, DPH3, ST8SIA5, ZNF582, RNF121, MPPE1, TMEM209, TMEM123, CPXM1, UBR7, ADAT1, ABCA5, METTL5, TIMCC, SLC25A36, ZRANB3, CIP2A, RNF122,
SV2A, COASY, FYTTD1, PRXL2B, SCYL2, UNC80, SIRT6, EPHX4, TNFRSF1A, CEMIP2, ERMARD, RITA1, USP46, ZNF3, ZNF670, TP53I13, ETV1, AP5M1, ZXDC, RLIM, FGFBP3, RPRD1A, ERCC6L, NXN, RIC1,
CARMIL1, SPPL2A, FANCD2, MRTFA, ALPK2, CACHD1, LONP2, GALNT14, EGFL6, LMF1, HAUS2, NUBPL, C19orf12, TMPRSS7, TLCD4, SNAPC3, CAMKV, TICRR, POM121, SLC44A2, PCYOX1L, SLC25A25, ZNF649, TRIM68, SIN3A,
SMC4, ZNF407, SCYL1, MYRIP, HAT1, CCDC25, SKA2, PIGG, PARP6, CPE, NANOG, METTL13, SLC10A7, ZNF559, TYW1, DGLUCY, MAP3K2, CENPQ, ATP6AP2, PLEKHG5, MTHFD2L, GNAI2, PRPF6, XPO5, DRAM2,
DCP1B, REC8, EPM2A, PTCHD1, TMEM9, CFAP68, SEPTIN11, ZCCHC17, EXOC7, DNAAF19, NAA60, FBLIM1, CCDC66, NPL, FASTKD2, ATF7IP2, ZNF25, DCAF13, SPEN, SLC29A4, TXNDC15, CDK5RAP1, DDX31, PAK4, MED24,
TBC1D31, LIN28A, DDX27, GOLM1, MIB2, SCAP, MIA2, MAP7D3, WFIKKN1, GLMP, UQCC1, UBE2D2, FADS1, CEP63, RNF149, ASB3, OSBPL6, ZDHHC15, INTS8, ATOSB, PRKCZ, SHQ1, RAN, WDR75, PDXDC1,
COPS7B, NUDT9, DTNA, ZNF701, RDH13, BMP1, CNTROB, AOPEP, SDF4, CCDC14, SP140L, PRMT6, ARHGEF10L, SLC38A7, HYDIN, GIN1, PLGRKT, SRBD1, CSMD2, EXD2, ZNF28, DDX52, KRI1, ATMIN, ZSCAN18,
RASGEF1B, NMRK2, CHCHD4, ZNF75A, SULF1, RBBP8NL, RTTN, ENPP2, SLCO1A2, HP1BP3, SMC2, TSPAN4, CPZ, MTMR14, JKAMP, POT1, PAQR3, VWCE, RHOT1, TWF1, FANCI, LEPROT, OLA1, EGF, TUBGCP4,
RBM28, ZNF497, ARHGAP17, CLDND1, SPRTN, SNAI1, MAP3K12, CNNM4, GIGYF2, TSR1, FSCN1, RGMA, CPSF7, PARP14, N4BP2, CNST, TTLL5, CHRM3, FRRS1, GLT1D1, TMEM87B, DTX3, LIN28B, DEDD2, SCLY,
MIEF2, DHDDS, GREB1L, HSD17B11, NASP, STON1-GTF2A1L, ASCC2, KLHL20, G2E3, DOCK10, PNPO, COPS4, SYT6, ZDHHC9, KANSL1, TMEM87A, LDLRAD3, ADO, EIF4ENIF1, BCL2L13, RIC8A, ZNF784, BRCC3, SETX, GUF1,
ZNF587, CAPN14, ANLN, FAR2, STK10, SSR1, USP16, TEPSIN, SBNO1, LARP1B, KDM5B, C3orf18, POLR3E, TRIM11, NELFCD, DNAJC11, MARVELD3, RPF1, ATXN7L3, HDGFL3, SLC38A2, RADIL, CNTNAP3B, RNF40, SPPL3,
MSTO1, CLDN2, SMG9, UNC79, OGFOD1, MTG1, BCL2L11, PAQR4, HIKESHI, P3H2, AIF1L, JPT2, RTEL1, ZNF574, BEAN1, FAN1, FKBP10, ZNF549, ZNF253, IWS1, BCLAF3, NTMT1, DTL, TBCCD1, CHAMP1,
VPS8, RIC8B, SCAND2P, MAP3K15, CTU1, BLTP1, ALG1, CHFR, YY1AP1, ZNF791, TBC1D10B, WARS1, ABHD16A, METTL2A, LEFTY1, NUP54, LPCAT1, PNPLA3, TMTC3, ORAI2, ZBED1, TMEM184B, ECT2, UNC5B, NUBP2,
MUL1, SCAMP5, ZNF382, USP40, MCM9, SLC39A6, RBM8A, PHF21A, ITM2C, PIGZ, ZFP82, ZDHHC12, NSD3, HHAT, RCOR3, RRP9, HHIP, RNF146, NCAPG, THEM6, SPATA33, HSP90AA1, CNDP2, TMEM184C, PPP3CB,
CEP57, RNF20, VAX2, LRTOMT, ZNF329, SNIP1, RNFT2, EHMT1, ZNF335, ARHGAP8, VASH2, KIAA1586, JAKMIP1, HAUS6, ZNF835, MMS19, CFAP410, TMTC4, GTF2A1L, SERBP1, THAP3, SYNE1, TRMT10B, PRRT2, ANXA11,
TRAPPC8, MGME1, CHID1, ANO10, MAP7D2, DPPA4, ZNF680, PCID2, WDR44, POU2F1, BTBD2, PCSK9, PLCE1, MYADM, LRRCC1, POLR3B, AMOTL2, TFAP2A, ZDHHC13, HHLA1, HS6ST2, NOC3L, TUBGCP5, CCSER2, GLT8D1,
ARFGAP2, ARL8B, GDPD5, TRMT2B, HESX1, MMP2, HYCC1, ASF1B, ATAD3A, VPS26A, TANGO6, ZNF626, SMIM15, CHST4, COX18, ITPRIP, CALCOCO2, TRMT1L, VPS13A, ENAH, MRM3, ALG2, ERBIN, SLC25A29, SLC30A6,
TSEN2, IPPK, SEC61A1, ACSS3, SENP2, TXNDC11, SLC35E1, DHRSX, MYEF2, ZNF672, ELMO2, NDC1, TMX1, ZNF627, ANKRD13C
